muscle tissue morphogenesis
Sus scrofa, Gene Ontology annotations

The process in which the anatomical structures of muscle tissue are generated and organized. Muscle tissue consists of a set of cells that are part of an organ and carry out a contractive function.

Identifier: GO:0060415
Parent terms: is a tissue morphogenesis; part of muscle organ morphogenesis
Child terms with annotated genes: muscular septum morphogenesis (1); cardiac muscle tissue morphogenesis (29); aorta smooth muscle tissue morphogenesis (3)
Aspect: biological process
Evidence codes: IEA electronic annotation

Genes annotated directly (1):
- SHOX2 (SHOX homeobox 2): involved in, IEA

Further genes annotated to more specific terms (32):
BMP10 DLL4 DSP EDNRA EFEMP2 ENG FOXH1 HAND1 HEY2 ISL1 LRP2 MED1 MYBPC3 MYL3 MYLK MYLK2 NKX2-5 NOTCH1 PKP2 POU4F1 PROX1 S1PR1 SMAD4 SMAD7 TBX20
TGFB1 TGFBR1 TNNC1 TNNI3 TNNT2 ZFPM1 ZFPM2
